Organism: Homo sapiens
Source: Enrichr library Jensen TISSUES
Set type: genes or proteins expressed in a tissue or cell type
Resource: http://tissues.jensenlab.org/

Genes (54):
SH3BP2, DKK1, IBSP, DCSTAMP, BGLAP, PLEKHM1, DOCK5, OSCAR, PTPRO, SP7, OAF, OCSTAMP, PTH1R, IL34, GGPS1, COL1A1, SLC9B2, TNFRSF11B, BMP2, ATP6V0A2, SOST, ACP5, ESR1, TNFRSF11A, ATP4A,
CA2, FDPS, ITGAV, TNFSF11, EPHB4, FGF23, SIGLEC15, CLCN7, TCIRG1, CASR, CALCA, BMP7, PTHLH, ATP12A, PTH, RUNX2, CALCR, TREM2, VAV3, SNX10, CTSK, NFATC1, MITF, EFNB2, SPARC,
MEPE, LRP5, CYP27A1, ATP6V0D2

Gene list: Osteoclast
